# regulation of mitochondrion organization

Organism: Bos taurus
Source: Gene Ontology annotations
Aspect: biological process
Evidence codes: IBA biological aspect of ancestor; IEA electronic annotation; ISS sequence or structural similarity

Any process that modulates the frequency, rate or extent of a process involved in the formation, arrangement of constituent parts, or disassembly of a mitochondrion.

Genes annotated directly (5):
- MGARP (mitochondria localized glutamic acid rich protein): involved in, ISS
- PRMT6 (protein arginine methyltransferase 6): involved in, ISS; IEA
- PISD (phosphatidylserine decarboxylase): involved in, ISS
- PDE2A (phosphodiesterase 2A): involved in, IBA
- SIRT7 (sirtuin 7): involved in, ISS; IEA

Genes annotated directly: involved in, IEA (11):
ATP13A2, DNM1L, EP300, MIEF2, MUL1, OPA1, RHOT2, SLC30A9, STOX1, TMX2, VPS35

Further genes annotated to more specific terms (51):
ACAA2, ADCK1, AKT1, BAK1, BAX, BBC3, BCL2L11, BID, CKMT1A, CYRIB, ENDOG, FAM162A, GPX1, GSK3B, GZMK, HGF, HRK, IFI6, IGF1, LRRK2, MARCHF5, MCU, MFF, MICU1, MISO1,
MLLT11, MMP9, MPV17L, MSTO1, MTCH2, NOL3, OMA1, PGAM5, PLAUR, PMAIP1, PPIF, PRELID1, PSMD10, PYCARD, RALBP1, SLC25A5, SLC35F6, SPIRE1, SSBP1, STAT2, TFRC, TMEM102, TMEM135, TMEM14A, VAT1,
YME1L1

Identifier: GO:0010821
Synonyms: regulation of mitochondrion organisation
Parent terms: is a regulation of organelle organization
Regulates: regulates mitochondrion organization
Child terms with annotated genes: regulation of mitochondrial fusion (9); regulation of mitochondrial fission (14); regulation of release of cytochrome c from mitochondria (22); regulation of mitochondrial outer membrane permeabilization involved in apoptotic signaling pathway (11); positive regulation of mitochondrial DNA metabolic process (2); regulation of cristae formation (3)
